Set: TBC/RABGAPs R-HSA-8854214
Species: Homo sapiens
Database: Enrichr library Reactome 2022
Set type: genes taking part in a curated pathway
Resource: https://reactome.org/download-data

Genes (45):
- ARF6 (ARF GTPase 6)
- GABARAP (GABA type A receptor-associated protein)
- GABARAPL2 (GABA type A receptor associated protein like 2)
- GGA1 (golgi associated, gamma adaptin ear containing, ARF binding protein 1)
- GGA2 (golgi associated, gamma adaptin ear containing, ARF binding protein 2)
- GGA3 (golgi associated, gamma adaptin ear containing, ARF binding protein 3)
- MAP1LC3B (microtubule associated protein 1 light chain 3 beta)
- OPTN (optineurin)
- POLGARF (POLG alternative reading frame)
- RAB11A (RAB11A, member RAS oncogene family)
- RAB33A (RAB33A, member RAS oncogene family)
- RAB33B (RAB33B, member RAS oncogene family)
- RAB35 (RAB35, member RAS oncogene family)
- RAB43 (RAB43, member RAS oncogene family)
- RAB4A (RAB4A, member RAS oncogene family)
- RAB5A (RAB5A, member RAS oncogene family)
- RAB5B (RAB5B, member RAS oncogene family)
- RAB5C (RAB5C, member RAS oncogene family)
- RAB6A (RAB6A, member RAS oncogene family)
- RAB6B (RAB6B, member RAS oncogene family)
- RAB7A (RAB7A, member RAS oncogene family)
- RAB7B (RAB7B, member RAS oncogene family)
- RAB8A (RAB8A, member RAS oncogene family)
- RAB8B (RAB8B, member RAS oncogene family)
- RABEP1 (rabaptin, RAB GTPase binding effector protein 1)
- RABGAP1 (RAB GTPase activating protein 1)
- RABGEF1 (RAB guanine nucleotide exchange factor 1)
- SYTL1 (synaptotagmin like 1)
- TBC1D10A (TBC1 domain family member 10A)
- TBC1D10B (TBC1 domain family member 10B)
- TBC1D10C (TBC1 domain family member 10C)
- TBC1D13 (TBC1 domain family member 13)
- TBC1D14 (TBC1 domain family member 14)
- TBC1D15 (TBC1 domain family member 15)
- TBC1D16 (TBC1 domain family member 16)
- TBC1D17 (TBC1 domain family member 17)
- TBC1D2 (TBC1 domain family member 2)
- TBC1D20 (TBC1 domain family member 20)
- TBC1D24 (TBC1 domain family member 24)
- TBC1D25 (TBC1 domain family member 25)
- TBC1D3I (TBC1 domain family member 3I)
- TBC1D7 (TBC1 domain family member 7)
- TSC1 (TSC complex subunit 1)
- TSC2 (TSC complex subunit 2)
- ULK1 (unc-51 like autophagy activating kinase 1)
